Organism: Macaca mulatta
Source: Gene Ontology annotations
Aspect: biological process
Evidence codes: IBA biological aspect of ancestor; IEA electronic annotation

Genes annotated directly (2):
- GJA1 (gap junction protein alpha 1): involved in, IEA
- NPVF (neuropeptide VF precursor): involved in, IBA; IEA

Further genes annotated to more specific terms (1):
- INHBB (inhibin subunit beta B)

GO term: negative regulation of gonadotropin secretion
Any process that stops, prevents, or reduces the frequency, rate or extent of the regulated release of a gonadotropin.
Identifier: GO:0032277
Synonyms: down regulation of gonadotropin secretion; down-regulation of gonadotropin secretion; downregulation of gonadotropin secretion; negative regulation of gonadotrophin secretion
Parent terms: is a regulation of gonadotropin secretion; is a negative regulation of hormone secretion; is a negative regulation of multicellular organismal process
Regulates: negatively regulates gonadotropin secretion
Child terms with annotated genes: negative regulation of follicle-stimulating hormone secretion (1)
